NCI-H322M
Homo sapiens, Harmonizome dataset COSMIC Cell Line Gene Mutation Profiles

Human non-small cell lung cancer cell line. (BRENDA Tissue and Enzyme Source Ontology, BTO_0004182)

Set type: cell line
Association: gene-cell line associations by mutation of gene in cell line
Measurement: gene mutation by data aggregation

Genes (700):
CMYA5, UGT2A3, PXDNL, ELP1, NOTCH2NLA, PTH2R, MINAR1, HSPB1, SH3PXD2B, TNFAIP2, MED12L, GRHL1, E2F7, LYVE1, WSB1, PDGFRA, CLIP2, FSTL5, RRM1, CLEC18B, SERP1, ZNF91, PHKG2, GLUD2, CPS1,
GJC1, ARMC9, KLC1, AQP7, SERPINA4, USP36, PYGL, HSD17B2, UNC5A, ZDHHC2, SPG7, ESCO1, KTN1, PTPRT, ATP8B1, PHTF1, OR5M3, SLC9C2, LRRC3, DHX29, MAP6, N4BP2L2, KAZN, BCL7C, USF3,
TDRD12, DMXL2, MUC16, HDAC1, ITGAM, LTBP2, CHRD, TRIM68, PDE4D, CTNND2, CPAMD8, PPP2R3A, BMI1, OR2L2, PRR16, BRCA1, EFHB, RP1L1, RUNX3, DDO, SAG, IRAG2, ADAD2, MDN1, PER2,
CSMD3, ZNF70, GABRG1, MYO19, NCOA5, FYB1, L3MBTL3, LRRC32, PDXDC1, CLNK, TMEM59, SH3GL3, APBA2, RNF150, WHR1, SAFB, XIRP2, TRO, CEMIP, MAP3K5, NFATC3, PPFIBP2, PLPP3, SAP30L, KDM2B,
PTPRD, ROBO3, ZFP91, TENM1, MMAA, CLIC5, RUFY1, SAGE1, SHB, SMC6, OR2A5, GAP43, MECOM, ZNF521, FAM91A1, IL22RA1, RASGRP1, SPIRE2, PHLDB2, KCNMB3, OR2L13, CDH7, CAPN14, PDE10A, VWA2,
ADGRG3, TRA2A, SLC39A7, ZC3H12B, ACSL5, MAP7D3, GAPDH, FOXO6, DENND2B, SHISA9, GAK, CCDC34, SEMA5A, TINF2, SNRPA, SEMA3D, IRF2, OR14I1, NCR3LG1, OR51F2, MIB2, POTEA, C3, TM9SF4, UPF3A,
SACS, ACTRT1, H1-4, PDE11A, CCNB1, CAMSAP2, PPL, DHX8, FSIP2, PIGW, RYR3, DUOX1, HS6ST3, SYNM, NNMT, SPEF2, ZNF136, APOB, TRIM22, SMCP, LILRA3, FRG1BP, FOXE1, WSCD2, FAM120AOS,
FGL2, NCOR2, RBPJ, NT5DC1, DCHS2, DDX23, COL20A1, TMIGD1, ZNF365, KIAA0825, MANSC4, CAB39, MYH11, LINGO2, MSH5, GOLGA2, CDHR1, GAPVD1, TRIM21, HTRA1, OPTN, ST8SIA3, EFR3A, ASNSD1, ARAP1,
TGFBI, ACACB, HGF, MMP2, NDE1, USP6NL, PSG4, PDZD7, PCDHAC1, ANKS4B, SUSD3, TUBGCP2, PNPLA8, CDH17, NHSL3, RGS12, SAMD3, OBSCN, PRUNE2, ANKRD30A, OR4A47, HSP90AB1, OTOL1, MSH4, MUC5AC,
SH3BGR, SALL1, OSMR, WDR19, NEB, PAPPA2, FLT3, HRNR, RELN, MAGEB3, FERMT2, SLC22A10, POU3F4, ICE2, ITPRID2, ADGRL3, ASIC4, SLTM, ZP4, HDAC2, TCF25, ABCA12, ABCA13, NSF, ABCA5,
CSMD2, STAM, RRBP1, WDR49, PML, SLC4A10, MUC5B, CTNNBL1, DLGAP5, NALCN, MEOX2, SPEN, REST, COL4A6, ARRB1, AMACR, PKHD1, SYT16, GCNT3, CD300LB, ARK2C, ATP10D, TRDN, FAM110B, STAT5A,
KRT20, INPP5E, DCLRE1A, LRRFIP2, ANKRD18A, NCKAP1, OGFRL1, UNC13A, KCNH2, ALDH3B2, DIAPH2, WDR90, CERKL, CHIA, FLNA, RIMS2, ZNF830, SLIT2, SLC15A1, SEC24A, EPHA7, ERBB2, GTF2A1, OR56A4, CCPG1,
PLPP4, CYLC1, DNASE1L1, LAP3, OR2AK2, NR6A1, NLRP2, AVPR1B, PCDHA4, SHANK1, COX7B2, CNTNAP4, INSRR, CFAP251, DCAF4L2, ABCD2, CD69, ZSWIM3, COL5A3, NASP, MAPT, VWC2L, RHOD, NOP56, RNF19B,
OR5M9, BAZ2B, CIMIP2A, ANKDD1A, FAM135B, DNAH6, CD300LG, TRIM49, GIGYF2, DAB1, ZFP91-CNTF, NLRC5, FBXL5, OTUD6B, PDLIM3, E2F6, DNAJB2, CARD17P, HECW1, BAHD1, GEMIN5, BZW1, CRYL1, HYOU1, DAW1,
COBLL1, BARHL2, ANKRD26, COL22A1, PCDHGB3, OR2A14, GRIN2D, OR7E24, FSHR, GAS2L2, ZFHX4, NME8, IKZF4, PCDH12, TMEM255B, PHKA2, PTPRN, NEK5, CLSTN2, GSS, IGFLR1, ROM1, OGT, COL4A5, ATP2B3,
SPTBN4, ANKRD27, TMPRSS4, ITGAE, GRIA3, USPL1, MYO15A, TPTE, SWAP70, METTL21C, TTLL5, HIPK3, TMEM94, NFXL1, SEMA3G, ERP27, OR4K13, PCNT, ITPKB, RTL1, UQCRC1, COL6A3, DOCK3, TUSC2, MORC1,
ZNF223, KEAP1, GHRHR, MUC21, INF2, SOX5, VWA3B, OR1D2, CCT6B, ATXN7L1, POLR1A, HMMR, SLCO1A2, DKK3, PLA2G4C, FGD5, TMPRSS15, CFAP46, VPS13B, HYDIN, OCLN, TRAF4, SANBR, DNAH14, FRMD7,
ALDH3A2, FAT3, FGD2, CDH5, PCSK5, HSPA14, ZNF793, CFAP44, ACP1, DHX58, SENP2, SPHKAP, COL21A1, PRDX4, GRIA4, TRDMT1, NBEAL1, RRP15, TIGD3, ADCY2, TRPM8, STAG3, CD177, MED12, CACNG1,
NEBL, ARMC5, CYCS, ZNF581, NOTCH2, KLF8, EXTL2, SALL4, PRDM9, MAPDA, NFAT5, SDK1, SCN4A, ATP2B2, ZSCAN5C, MYADM, COL14A1, ZNF248, NAMPTP1, UCP1, ETV3, ADGRB3, ERV3-1, NF1, ABLIM2,
ASAH2, ARID1B, EXOC6B, DHRS3, RPTN, ZNF66, OLFML2A, CAD, ARID4A, TGM4, DKKL1, CYP26A1, LARP6, BGN, VSTM5, MXRA5, TTN, ELAVL2, ANTXR2, JAM3, CCDC47, DIS3L, HTR4, S1PR2, DMD,
KCNH5, DNAH7, PCSK6, PROX2, HMGN4, MEGF6, STAT1, BMP6, WNK3, KRT3, TMEM87B, MAP2, FHIP1B, MSRA, PTCH1, GPR158, ZNF609, TAX1BP1, CPXM2, KCTD3, DMRT2, ALKBH8, CACNA1E, CACNA1I, CDHR2,
CEP350, ACTR5, SERPINI1, SVEP1, COL3A1, PRKD1, KLK8, GABRB3, DENND1B, EDAR, GNPNAT1, LRFN5, SRD5A3, SIPA1L3, KRT16, MYH6, DNAH1, EPHA3, SLC6A1, MORC4, PSG6, GRIP1, FMO4, DGAT2L7P, TSHZ3,
SHCBP1, PPP6R1, GALNT13, TG, NLRC3, TTC24, SLAMF6, CASP7, BTBD9, LRRTM4, YJU2B, CDH12, IL4R, MAPK1IP1L, TP53, ZCCHC4, PA2G4, PDZD2, FREM1, POTEI, FCSK, SYNCRIP, ZFYVE26, DCHS1, CSAG1,
DNAH17, ATL3, TACC1, OPRD1, LRRC63, ZNF599, OVCH1, MUSK, WNK2, DPP7, UBR5, POLD2, KRT8, DHX32, CCDC141, ZNF419, MYH1, ERRFI1, ADAMTS12, TCF7L2, ZNF382, FAT1, HTR3E, EMP1, CHD5,
KBTBD12, MAPKAPK3, DSE, IL20RB, APLN, IRS1, CES5A, USP40, ZNF831, KRT6A, TAS2R8, USP9Y, ALDH1L1, CBLIF, CATSPERD, ITGA4, MAP3K9, CDH4, SLITRK3, ITPR1, XPOT, LRP1B, MORF4L1, SLU7, SLC35E4,
ZFYVE28, DNAH3, GRAMD1A, PRR14L, FANCB, CHN1, MUC4, NOL7, STAB2, PATJ, GFM1, DISC1, VGF, DNAJA1, FLNC, USP38, BIRC7, TAS2R60, KAT7, COPB2, PHACTR1, UNC13C, ZNF341, CLCN5, MAP3K11,
SYN3, ODF1, DCAF12L2, CHD9, TMEM63B, OR52E4, SLCO6A1, MEFV, INCENP, NHERF1, GABRB1, MLH3, PHEX, ATP11A, LTBP1, SPTA1, GAS2L1, AHCTF1, PHOX2A, ALK, TPRXL, VENTX, WDR87, EEF2, OR8J1,
GCK, MRGPRX1, GALNT16, ACAD11, PEAK1, ELOA, CUL3, RYR2, ENPEP, KIF4B, FRMPD4, BCHE, FIGNL1, CCDC138, BSN, ATF7IP, PLCL1, TTLL1, FLCN, GPR137B, TRIM64C, MUC12, DBX2, FMR1NB, COL11A1
